ZNF462 (Homo sapiens): relations recorded in MSigDB transcription factor motif sets

ZNF462 has its expression controlled by CEBPA; E4F1; FOXA1; GATA4; HAND1; LEF1; MAZ; MYB; NF1; PAX4; RREB1; SMAD1; SREBF1; TCF3; TEAD1; ZEB1; ZHX2; ZIC2; ZIC3.